Relations of Homo sapiens MPI in curated interaction databases, through Pathway Commons

MPI interacts with ADA (BioGRID) [PMID 33961781]; ANLN (BioGRID) [PMID 33961781]; APP (BioGRID) [PMID 21832049]; BDKRB2 (IntAct/BioGRID) [PMID 28298427]; CAPN9 (BioGRID) [PMID 26344197]; CASP6 (IntAct) [PMID 32814053]; CCNF (BioGRID) [PMID 36114006]; CFAP263 (BioGRID) [PMID 33961781]; CFTR (IntAct) [PMID 35156780]; CKAP5 (BioGRID) [PMID 35831314]; CPNE8 (BioGRID) [PMID 33961781]; CUL3 (BioGRID) [PMID 35563538]; DAZAP1 (BioGRID) [PMID 26344197]; FAM185A (BioGRID) [PMID 35831314]; FAS (BioGRID) [PMID 33961781]; FBXO32 (BioGRID) [PMID 33462405]; GMPPB (BioGRID) [PMID 26344197]; HIP1 (IntAct) [PMID 32814053]; HSPE1 (BioGRID) [PMID 22939629, 26344197]; IVL (BioGRID) [PMID 26186194, 33961781]; KLHL13 (BioGRID) [PMID 33961781]; KLHL9 (BioGRID) [PMID 33961781]; LAMP2 (IntAct) [PMID 32814053]; MAGEF1 (BioGRID) [PMID 33961781]; MIF (BioGRID) [PMID 26344197].
MPI interacts with NANS (BioGRID) [PMID 26344197]; NECAP1 (BioGRID) [PMID 26344197]; NECAP2 (BioGRID) [PMID 26344197]; NEDD8 (BioGRID) [PMID 26344197]; OPTN (BioGRID) [PMID 33961781]; P2RY10 (BioGRID) [PMID 33961781]; PCBP1 (BioGRID) [PMID 26344197]; PITPNB (BioGRID) [PMID 26344197]; PLEKHA4 (BioGRID) [PMID 31091453]; PPCS (BioGRID) [PMID 33961781]; PRPF40A (IntAct) [PMID 32814053]; S100A14 (BioGRID) [PMID 26186194]; SAR1B (BioGRID) [PMID 35271311]; SERBP1 (BioGRID) [PMID 33961781]; SERPINA3 (IntAct/BioGRID) [PMID 28514442, 33961781]; SERPINB4 (IntAct/BioGRID) [PMID 28514442, 33961781]; SOD1 (BioGRID) [PMID 26344197]; SRI (BioGRID) [PMID 26344197]; STING1 (BioGRID) [PMID 33961781]; SUMO2 (BioGRID) [PMID 32786267]; TGM1 (IntAct/BioGRID) [PMID 26186194, 28514442, 33961781]; TIA1 (BioGRID) [PMID 26344197]; TKFC (BioGRID) [PMID 33961781]; TRIM67 (BioGRID) [PMID 36215168].